# PE(22:6(4Z,7Z,10Z,13Z,16Z,19Z)/18:4(6Z,9Z,12Z,15Z))

Organism: Homo sapiens
Source: Harmonizome dataset HMDB Metabolites of Enzymes
Set type: metabolite
Association: protein-metabolite associations by manual literature curation
Measurement: association by literature curation

Genes (42):
ABHD4, ATP10A, ATP10B, ATP10D, ATP11A, ATP11B, ATP11C, ATP8A1, ATP8A2, ATP8B1, ATP8B2, ATP8B3, ATP8B4, ATP9A, CEPT1, NAPEPLD, PEBP1, PEBP4, PEMT, PISD, PLA2G10, PLA2G12B, PLA2G1B, PLA2G2D, PLA2G2E,
PLA2G2F, PLA2G3, PLA2G4A, PLA2G4B, PLA2G5, PLA2G6, PLD1, PLD2, PLD3, PLD4, PLSCR1, PLSCR2, PLSCR3, PLSCR4, PLSCR5, PLTP, SELENOI

Link: http://www.hmdb.ca/metabolites/HMDB09690
